Organism: Mus musculus
Source: Alliance of Genome Resources disease annotations
Evidence codes: IEA electronic annotation; TAS traceable author statement

Associated genes (1):
- Chat (choline O-acetyltransferase): implicated via orthology, IEA based on CHAT (Hsa) | implicated, TAS (Chat<tm1.1Jrs>) PMID:12441053; TAS (Chat<tm1Fhg>) PMID:12533614

Disease: congenital myasthenic syndrome 6
A congenital myasthenic syndrome characterized by autosomal recessive inheritance of a presynaptic defect resulting in onset of muscle weakeness in infancy or early childhood and a tendency to have sudden apneic episodes that has material basis in homozygous or compound heterozygous mutation in the CHAT gene on chromosome 10q.
Identifier: DOID:0110671
Synonyms: CHAT-related condition; CMS1A2; CMS6; CMSEA; CMS Ia2; congenital myasthenic syndrome 6, presynaptic
Parent terms: is a autosomal recessive disease; is a congenital myasthenic syndrome; is a myasthenia gravis; is a Apnea
